transition metal ion homeostasis (GO:0055076)
Caenorhabditis elegans, WormEnrichr library GO Biological Process AutoRIF

Set type: genes linked to the term through PubMed papers that mention both

Genes (15):
- cdf-1 (Cation diffusion facilitator family protein 1;Zinc transporter 1)
- cdf-2 (Cation efflux protein cytoplasmic domain-containing protein)
- F21D5.3 (Multicopper oxidase;Plastocyanin-like domain-containing protein)
- fpn-1.1 (Solute carrier family 40 member)
- gon-2 (LSDAT_euk domain-containing protein;Transient receptor potential channel)
- gtl-1 (TRPM SLOG domain-containing protein)
- hsp-16.2 (Heat shock protein hsp-16.2;SHSP domain-containing protein)
- hsp-60 (Chaperonin homolog Hsp-60, mitochondrial;Heat shock protein 60)
- prdx-2 (Peroxiredoxin prdx-2)
- skn-1 (BZIP domain-containing protein;Protein skinhead-1)
- smf-1 (NRAMP-like transporter smf-1)
- smf-2 (NRAMP-like transporter smf-2)
- sod-1 (Superoxide dismutase)
- sur-7 (SUppressor of activated let-60 Ras)
- ttm-1 (Zinc transporter ttm-1)
